GO term: membrane repolarization during action potential
Species: Gallus gallus
Database: Gene Ontology annotations
Description: The process in which ions are transported across a membrane such that the membrane potential changes in the direction from the positive membrane potential at the peak of the action potential towards the negative resting potential.
Identifier: GO:0086011
Parent terms: is a membrane repolarization; part of action potential
Child terms with annotated genes: membrane repolarization during cardiac muscle cell action potential (13)
Aspect: biological process
Evidence codes: IBA biological aspect of ancestor; IEA electronic annotation

Genes annotated directly (5):
- KCNE1 (potassium voltage-gated channel subfamily E regulatory subunit 1): involved in, IBA; IEA
- KCNE2 (potassium voltage-gated channel subfamily E regulatory subunit 2): involved in, IBA; IEA
- KCNE3 (potassium voltage-gated channel subfamily E regulatory subunit 3): involved in, IBA
- KCNE4 (potassium voltage-gated channel subfamily E regulatory subunit 4): involved in, IBA
- KCNE5 (potassium voltage-gated channel subfamily E regulatory subunit 5): involved in, IBA

Genes annotated directly: involved in, IEA (5):
KCNA1, KCNH2, KCNJ2, KCNK16, KCNQ1

Further genes annotated to more specific terms (5):
- A0A8V1A1B4
- KCNH6 (potassium voltage-gated channel subfamily H member 6)
- DLG1 (discs large MAGUK scaffold protein 1)
- KCNJ8 (Potassium inwardly rectifying channel subfamily J member 8)
- KCNJ5 (Potassium inwardly rectifying channel subfamily J member 5)
